ubiquitin-protein transferase activity (GO:0004842) (part 2 of 2)
Homo sapiens, miEAA, GO Annotations indirect mature

microRNAs, continued:
hsa-miR-6838-5p, hsa-miR-5001-3p, hsa-miR-1272, hsa-miR-320a-3p, hsa-miR-1283, hsa-miR-4534, hsa-miR-1233-3p, hsa-miR-423-3p, hsa-miR-6759-3p, hsa-miR-6778-3p, hsa-miR-5008-3p, hsa-miR-4671-3p, hsa-miR-6800-3p, hsa-miR-6756-5p, hsa-miR-4697-5p, hsa-miR-4486, hsa-miR-6856-5p, hsa-miR-4441, hsa-miR-4283, hsa-miR-6885-3p, hsa-miR-4727-3p, hsa-miR-4447, hsa-miR-3146, hsa-miR-3148, hsa-miR-335-3p,
hsa-miR-26a-5p, hsa-miR-6780a-3p, hsa-miR-203a-5p, hsa-miR-424-3p, hsa-miR-6859-5p, hsa-miR-6511b-5p, hsa-miR-4477a, hsa-miR-518a-5p, hsa-miR-196a-3p, hsa-miR-6507-5p, hsa-miR-7848-3p, hsa-miR-4518, hsa-miR-3194-3p, hsa-miR-4755-5p, hsa-miR-4481, hsa-miR-6515-5p, hsa-miR-504-5p, hsa-miR-510-5p, hsa-miR-570-3p, hsa-miR-4762-5p, hsa-miR-656-5p, hsa-miR-4475, hsa-let-7a-2-3p, hsa-miR-6504-3p, hsa-miR-6870-5p,
hsa-miR-7703, hsa-miR-1912-3p, hsa-miR-6715b-3p, hsa-miR-6819-5p, hsa-miR-8084, hsa-miR-6821-3p, hsa-miR-4471, hsa-miR-1185-2-3p, hsa-miR-6792-3p, hsa-miR-6784-3p, hsa-miR-6848-3p, hsa-miR-875-5p, hsa-miR-4259, hsa-miR-6737-3p, hsa-miR-1233-5p, hsa-miR-8071, hsa-miR-135b-5p, hsa-miR-4735-3p, hsa-miR-15a-3p, hsa-miR-6074, hsa-miR-548ae-5p, hsa-miR-6505-5p, hsa-miR-6507-3p, hsa-miR-4324, hsa-miR-3938,
hsa-miR-6797-3p, hsa-miR-3671, hsa-miR-181a-2-3p, hsa-miR-532-5p, hsa-miR-658, hsa-miR-571, hsa-miR-548u, hsa-miR-6730-3p, hsa-miR-515-5p, hsa-miR-4469, hsa-miR-3689a-3p, hsa-miR-6844, hsa-miR-650, hsa-miR-520f-3p, hsa-miR-5584-5p, hsa-miR-301a-5p, hsa-miR-337-3p, hsa-miR-1227-3p, hsa-miR-593-5p, hsa-miR-3926, hsa-miR-550b-3p, hsa-miR-29c-3p, hsa-miR-1343-3p, hsa-miR-4710, hsa-miR-873-5p,
hsa-miR-146b-5p, hsa-miR-4652-3p, hsa-miR-3120-5p, hsa-miR-6840-5p, hsa-miR-6829-5p, hsa-miR-3619-5p, hsa-miR-615-5p, hsa-miR-4646-5p, hsa-miR-6892-3p, hsa-miR-486-5p, hsa-miR-4468, hsa-miR-6769b-3p, hsa-miR-5589-5p, hsa-miR-188-3p, hsa-miR-3910, hsa-miR-655-5p, hsa-miR-5588-3p, hsa-miR-574-3p, hsa-miR-887-3p, hsa-miR-1915-5p, hsa-miR-190a-3p, hsa-miR-6719-3p, hsa-miR-548av-5p, hsa-miR-5002-5p, hsa-miR-365b-3p,
hsa-miR-1234-3p, hsa-miR-491-3p, hsa-miR-369-3p, hsa-miR-302c-5p, hsa-miR-150-3p, hsa-miR-129-5p, hsa-miR-4802-5p, hsa-miR-889-3p, hsa-miR-629-5p, hsa-miR-3192-5p, hsa-miR-194-5p, hsa-miR-6856-3p, hsa-miR-1294, hsa-miR-6776-5p, hsa-miR-6878-3p, hsa-miR-511-5p, hsa-miR-3622b-5p, hsa-miR-3612, hsa-miR-5700, hsa-miR-299-5p, hsa-miR-1236-3p, hsa-miR-518b, hsa-miR-4526, hsa-miR-4708-5p, hsa-miR-4661-3p,
hsa-miR-153-5p, hsa-miR-449a, hsa-miR-99b-3p, hsa-miR-802, hsa-miR-4697-3p, hsa-miR-874-3p, hsa-miR-5589-3p, hsa-miR-888-5p, hsa-miR-8082, hsa-miR-6821-5p, hsa-miR-548t-5p, hsa-miR-3150a-3p, hsa-miR-761, hsa-miR-103a-2-5p, hsa-miR-548j-5p, hsa-miR-219a-2-3p, hsa-miR-6809-5p, hsa-miR-2681-5p, hsa-miR-18a-5p, hsa-miR-6857-5p, hsa-miR-302a-5p, hsa-miR-6811-5p, hsa-miR-541-3p, hsa-miR-629-3p, hsa-miR-4714-3p,
hsa-miR-141-3p, hsa-miR-409-3p, hsa-let-7e-5p, hsa-miR-371b-3p, hsa-miR-483-3p, hsa-miR-519b-3p, hsa-miR-7154-3p, hsa-miR-4694-5p, hsa-miR-6516-3p, hsa-miR-4777-5p, hsa-miR-6090, hsa-miR-5681a, hsa-miR-6758-3p, hsa-miR-1287-3p, hsa-miR-6811-3p, hsa-miR-3675-3p, hsa-miR-4500, hsa-miR-3920, hsa-miR-556-5p, hsa-miR-6798-5p, hsa-miR-4784, hsa-miR-449b-3p, hsa-miR-27b-3p, hsa-miR-3606-3p, hsa-miR-6875-3p,
hsa-miR-631, hsa-miR-34a-5p, hsa-miR-3674, hsa-miR-6124, hsa-miR-379-5p, hsa-miR-519a-5p, hsa-miR-670-5p, hsa-miR-6852-5p, hsa-miR-1296-5p, hsa-miR-373-3p, hsa-miR-550a-5p, hsa-miR-4648, hsa-miR-8087, hsa-miR-1262, hsa-miR-6733-5p, hsa-miR-3646, hsa-miR-6855-5p, hsa-miR-221-5p, hsa-miR-7162-5p, hsa-miR-4732-5p, hsa-miR-3974, hsa-miR-3923, hsa-miR-486-3p, hsa-miR-3689b-5p, hsa-miR-4691-3p,
hsa-miR-8485, hsa-miR-6089, hsa-miR-338-5p, hsa-miR-4445-3p, hsa-miR-485-5p, hsa-miR-4300, hsa-miR-210-3p, hsa-miR-548ah-3p, hsa-miR-361-5p, hsa-miR-567, hsa-miR-8059, hsa-miR-593-3p, hsa-miR-4695-5p, hsa-miR-6864-3p, hsa-miR-4740-3p, hsa-miR-3934-3p, hsa-miR-4430, hsa-miR-3191-5p, hsa-miR-522-5p, hsa-miR-4708-3p, hsa-miR-501-3p, hsa-let-7f-1-3p, hsa-miR-4678, hsa-miR-3185, hsa-miR-3145-3p,
hsa-miR-432-3p, hsa-miR-590-3p, hsa-miR-4485-3p, hsa-miR-7704, hsa-miR-106a-3p, hsa-miR-5089-5p, hsa-miR-1303, hsa-miR-548an, hsa-let-7b-5p, hsa-miR-4297, hsa-miR-4753-3p, hsa-miR-1255b-5p, hsa-miR-1304-3p, hsa-miR-4716-3p, hsa-miR-4272, hsa-miR-516b-3p, hsa-miR-383-3p, hsa-miR-6782-5p, hsa-miR-4794, hsa-miR-5583-3p, hsa-miR-3120-3p, hsa-miR-183-5p, hsa-miR-877-5p, hsa-miR-3139, hsa-miR-5702,
hsa-miR-7-2-3p, hsa-miR-1224-3p, hsa-miR-185-3p, hsa-miR-6754-3p, hsa-miR-4690-5p, hsa-let-7d-5p, hsa-miR-759, hsa-miR-222-3p, hsa-miR-29b-3p, hsa-miR-16-1-3p, hsa-miR-548x-3p, hsa-miR-605-5p, hsa-miR-4775, hsa-miR-3165, hsa-miR-17-3p, hsa-miR-372-3p, hsa-miR-133b, hsa-miR-5196-5p, hsa-miR-1185-1-3p, hsa-miR-3158-5p, hsa-miR-4524a-5p, hsa-miR-744-3p, hsa-miR-495-5p, hsa-miR-4280, hsa-miR-6726-5p,
hsa-miR-1323, hsa-miR-5582-3p, hsa-miR-4538, hsa-miR-6879-3p, hsa-miR-4528, hsa-miR-4535, hsa-miR-4680-5p, hsa-miR-4753-5p, hsa-miR-487a-5p, hsa-miR-339-5p, hsa-miR-3136-3p, hsa-miR-103b, hsa-miR-4773, hsa-miR-32-3p, hsa-miR-205-5p, hsa-miR-6848-5p, hsa-miR-4513, hsa-miR-365a-3p, hsa-miR-26a-1-3p, hsa-miR-30a-5p, hsa-miR-4504, hsa-miR-548c-3p, hsa-miR-6724-5p, hsa-miR-6846-5p, hsa-miR-10a-5p,
hsa-miR-6513-5p, hsa-miR-8061, hsa-miR-106b-5p, hsa-miR-411-3p, hsa-miR-21-5p, hsa-miR-4485-5p, hsa-miR-1202, hsa-miR-30b-5p, hsa-miR-556-3p, hsa-miR-4716-5p, hsa-miR-4999-3p, hsa-miR-5006-3p, hsa-miR-4676-3p, hsa-miR-4787-3p, hsa-miR-27a-5p, hsa-miR-4495, hsa-miR-589-3p, hsa-miR-202-5p, hsa-miR-4492, hsa-miR-141-5p, hsa-miR-4703-5p, hsa-miR-4252, hsa-miR-4761-3p, hsa-miR-6506-5p, hsa-miR-3613-5p,
hsa-miR-181b-5p, hsa-miR-514b-3p, hsa-miR-3116, hsa-miR-451a, hsa-miR-515-3p, hsa-miR-1247-3p, hsa-miR-342-3p, hsa-miR-335-5p, hsa-miR-4465, hsa-miR-6085, hsa-miR-6759-5p, hsa-miR-4728-3p, hsa-miR-4487, hsa-miR-766-3p, hsa-miR-6758-5p, hsa-miR-548y, hsa-miR-4306, hsa-miR-190a-5p, hsa-miR-3124-3p, hsa-miR-6512-3p, hsa-miR-3714, hsa-miR-4663, hsa-miR-1244, hsa-miR-548au-5p, hsa-miR-519e-3p,
hsa-miR-4302, hsa-miR-6835-5p, hsa-miR-1251-5p, hsa-miR-331-3p, hsa-miR-6132, hsa-miR-186-5p, hsa-miR-630, hsa-miR-412-3p, hsa-miR-595, hsa-miR-548m, hsa-miR-8064, hsa-miR-4645-5p, hsa-miR-4649-5p, hsa-miR-4690-3p, hsa-miR-7849-3p, hsa-miR-6862-3p, hsa-miR-4273, hsa-miR-28-3p, hsa-miR-3909, hsa-miR-548v, hsa-miR-6133, hsa-miR-4733-3p, hsa-miR-202-3p, hsa-miR-100-3p, hsa-miR-4251,
hsa-miR-200c-5p, hsa-miR-450a-2-3p, hsa-miR-5685, hsa-miR-542-5p, hsa-let-7g-3p, hsa-miR-6833-3p, hsa-miR-4529-5p, hsa-miR-767-5p, hsa-miR-4759, hsa-miR-4685-5p, hsa-miR-4698, hsa-miR-6872-3p, hsa-miR-6881-5p, hsa-miR-140-3p, hsa-miR-6828-5p, hsa-miR-6746-3p, hsa-miR-4668-3p, hsa-miR-196a-5p, hsa-miR-5009-3p, hsa-miR-1199-5p, hsa-miR-367-3p, hsa-miR-4683, hsa-miR-4664-5p, hsa-miR-197-3p, hsa-miR-6511a-5p,
hsa-miR-3925-5p, hsa-miR-18b-5p, hsa-miR-544b, hsa-miR-4795-5p, hsa-miR-374c-5p, hsa-miR-6516-5p, hsa-miR-4433b-3p, hsa-miR-4673, hsa-miR-4709-3p, hsa-miR-4717-5p, hsa-miR-3127-3p, hsa-miR-936, hsa-miR-6849-3p, hsa-miR-6073, hsa-miR-523-5p, hsa-miR-7109-5p, hsa-miR-3074-3p, hsa-miR-4488, hsa-miR-5088-3p, hsa-miR-7159-5p, hsa-miR-548as-3p, hsa-miR-636, hsa-miR-1237-5p, hsa-miR-300, hsa-miR-548l,
hsa-miR-4797-3p, hsa-miR-1193, hsa-miR-8070, hsa-miR-6750-3p, hsa-miR-487b-3p, hsa-miR-5088-5p, hsa-miR-6743-5p, hsa-miR-199a-5p, hsa-miR-135b-3p, hsa-miR-4305, hsa-miR-510-3p, hsa-miR-6768-3p, hsa-miR-6079, hsa-miR-589-5p, hsa-miR-3065-3p, hsa-miR-6853-3p, hsa-miR-3665, hsa-miR-4704-3p, hsa-miR-302f, hsa-miR-6886-5p, hsa-miR-641, hsa-miR-4715-3p, hsa-miR-128-2-5p, hsa-miR-6890-5p, hsa-miR-651-5p,
hsa-miR-4477b, hsa-miR-513a-5p, hsa-miR-19a-3p, hsa-miR-219b-3p, hsa-miR-5197-5p, hsa-miR-5008-5p, hsa-miR-5696, hsa-miR-4284, hsa-miR-4676-5p, hsa-miR-3934-5p, hsa-miR-4496, hsa-miR-4688, hsa-miR-873-3p, hsa-miR-554, hsa-miR-708-5p, hsa-miR-548ab, hsa-miR-376a-5p, hsa-miR-6894-3p, hsa-miR-5000-3p, hsa-miR-6769a-5p, hsa-miR-30e-3p, hsa-miR-4264, hsa-miR-302a-3p, hsa-miR-5682, hsa-miR-6883-3p,
hsa-miR-6729-5p, hsa-miR-505-5p, hsa-miR-3117-3p, hsa-miR-890, hsa-miR-6126, hsa-miR-6748-3p, hsa-miR-6749-3p, hsa-miR-4275, hsa-miR-548a-3p, hsa-miR-1292-3p, hsa-miR-4733-5p, hsa-miR-218-5p, hsa-miR-324-5p, hsa-miR-3690, hsa-miR-34c-3p, hsa-miR-6851-5p, hsa-miR-548al, hsa-miR-6739-3p, hsa-miR-8073, hsa-miR-4701-3p, hsa-miR-155-5p, hsa-miR-101-5p, hsa-miR-4482-3p, hsa-miR-7-1-3p, hsa-miR-653-5p,
hsa-miR-3128, hsa-miR-3074-5p, hsa-miR-193a-5p, hsa-miR-6511a-3p, hsa-miR-16-2-3p, hsa-miR-624-3p, hsa-miR-7515, hsa-miR-4295, hsa-miR-584-3p, hsa-miR-203b-3p, hsa-miR-550a-3-5p, hsa-miR-619-5p, hsa-miR-3173-3p, hsa-miR-4650-3p, hsa-miR-7106-3p, hsa-miR-450a-1-3p, hsa-miR-7847-3p, hsa-miR-3196, hsa-miR-1275, hsa-miR-7155-5p, hsa-miR-3943, hsa-miR-548am-3p, hsa-miR-34a-3p, hsa-miR-603, hsa-miR-19a-5p,
hsa-miR-206, hsa-miR-129-1-3p, hsa-miR-4432, hsa-miR-6852-3p, hsa-miR-6086, hsa-miR-4530, hsa-miR-4763-3p, hsa-miR-4741, hsa-miR-1293, hsa-miR-6716-5p, hsa-miR-4793-5p, hsa-miR-648, hsa-miR-4438, hsa-miR-1-3p, hsa-miR-6755-5p, hsa-miR-6783-5p, hsa-miR-5692b, hsa-miR-1273h-3p, hsa-miR-6881-3p, hsa-miR-6746-5p, hsa-miR-548ar-3p, hsa-miR-598-3p, hsa-miR-7159-3p, hsa-miR-19b-2-5p, hsa-miR-96-5p,
hsa-miR-1301-5p, hsa-miR-3191-3p, hsa-miR-526a-5p, hsa-miR-411-5p, hsa-miR-302b-3p, hsa-miR-6870-3p, hsa-miR-1296-3p, hsa-miR-6514-3p, hsa-miR-367-5p, hsa-miR-4685-3p, hsa-miR-6824-5p, hsa-miR-1285-3p, hsa-miR-6766-5p, hsa-miR-5193, hsa-miR-1827, hsa-miR-4766-5p, hsa-miR-4781-3p, hsa-miR-4735-5p, hsa-miR-6727-3p, hsa-miR-485-3p, hsa-miR-181a-5p, hsa-miR-6812-5p, hsa-miR-4760-5p, hsa-miR-92b-5p, hsa-miR-532-3p,
hsa-miR-4694-3p, hsa-miR-4786-3p, hsa-miR-6510-5p, hsa-miR-628-5p, hsa-miR-4474-3p, hsa-miR-8075, hsa-miR-4707-3p, hsa-miR-4524b-5p, hsa-miR-6818-5p, hsa-miR-6762-3p, hsa-miR-301b-3p, hsa-miR-548ar-5p, hsa-miR-6813-5p, hsa-miR-939-3p, hsa-miR-4536-5p, hsa-miR-558, hsa-miR-200b-5p, hsa-miR-3935, hsa-miR-1909-3p, hsa-miR-4761-5p, hsa-miR-4762-3p, hsa-miR-6715a-3p, hsa-miR-450a-5p, hsa-miR-195-5p, hsa-miR-4639-3p,
hsa-miR-4651, hsa-miR-4768-3p, hsa-miR-221-3p, hsa-miR-138-2-3p, hsa-miR-130a-3p, hsa-miR-429, hsa-miR-186-3p, hsa-miR-4656, hsa-miR-1292-5p, hsa-miR-329-5p, hsa-miR-520b-3p, hsa-miR-520e-3p, hsa-miR-3652, hsa-miR-7155-3p, hsa-miR-1253, hsa-miR-3065-5p, hsa-miR-3184-5p, hsa-miR-4779, hsa-miR-3183, hsa-miR-101-3p, hsa-miR-4516, hsa-miR-548f-3p, hsa-miR-5194, hsa-miR-3153, hsa-miR-548ac,
hsa-miR-670-3p, hsa-miR-376a-2-5p, hsa-miR-216a-5p, hsa-miR-7157-5p, hsa-miR-633, hsa-miR-4763-5p, hsa-miR-1255a, hsa-miR-3122, hsa-miR-8068, hsa-miR-1286, hsa-miR-3156-5p, hsa-miR-6895-3p, hsa-miR-4684-5p, hsa-miR-3606-5p, hsa-miR-6753-5p, hsa-miR-512-3p, hsa-miR-3157-3p, hsa-miR-4658, hsa-miR-769-3p, hsa-miR-24-3p, hsa-miR-487b-5p, hsa-miR-193a-3p, hsa-miR-518d-3p, hsa-miR-937-5p, hsa-miR-3912-5p,
hsa-miR-4424, hsa-miR-4797-5p, hsa-miR-127-5p, hsa-miR-6808-5p, hsa-miR-224-3p, hsa-miR-363-5p, hsa-miR-365a-5p, hsa-miR-7977, hsa-miR-6858-3p, hsa-miR-579-3p, hsa-miR-6751-5p, hsa-miR-519b-5p, hsa-miR-205-3p, hsa-miR-1324, hsa-miR-6886-3p, hsa-miR-668-3p, hsa-miR-942-3p, hsa-miR-4724-3p, hsa-miR-4649-3p, hsa-miR-3064-3p, hsa-miR-3163, hsa-miR-651-3p, hsa-miR-4639-5p, hsa-miR-362-3p, hsa-miR-548s,
hsa-miR-520d-3p, hsa-miR-2861, hsa-miR-7852-3p, hsa-miR-4796-3p, hsa-miR-6827-3p, hsa-miR-301a-3p, hsa-miR-3929, hsa-miR-4719, hsa-miR-150-5p, hsa-miR-219a-1-3p, hsa-miR-4635, hsa-miR-520a-3p, hsa-miR-1972, hsa-miR-877-3p, hsa-miR-107, hsa-miR-5687, hsa-miR-1252-3p, hsa-miR-3689b-3p, hsa-miR-6780b-5p, hsa-miR-580-5p, hsa-miR-6752-5p, hsa-miR-5590-5p, hsa-miR-5189-3p, hsa-miR-3916, hsa-miR-6734-3p,
hsa-miR-4443, hsa-miR-4738-5p, hsa-miR-4745-5p, hsa-miR-3157-5p, hsa-miR-7850-5p, hsa-miR-6833-5p, hsa-miR-6832-5p, hsa-miR-514b-5p, hsa-miR-6868-3p, hsa-miR-4760-3p, hsa-miR-764, hsa-miR-3973, hsa-miR-3619-3p, hsa-miR-584-5p, hsa-miR-5587-5p, hsa-miR-6850-3p, hsa-miR-545-3p, hsa-miR-3661, hsa-miR-604, hsa-miR-5591-5p, hsa-miR-3942-5p, hsa-miR-3976, hsa-miR-4701-5p, hsa-miR-377-5p, hsa-miR-575,
hsa-miR-652-3p, hsa-miR-1248, hsa-miR-4724-5p, hsa-miR-3151-5p, hsa-miR-6756-3p, hsa-miR-6887-5p, hsa-miR-151a-3p, hsa-miR-4725-5p, hsa-miR-3119, hsa-miR-7973, hsa-miR-2110, hsa-miR-569, hsa-miR-8080, hsa-miR-6865-5p, hsa-miR-6839-5p, hsa-miR-204-3p, hsa-miR-1228-5p, hsa-miR-548ag, hsa-miR-148b-3p, hsa-miR-518a-3p, hsa-miR-514a-3p, hsa-miR-660-3p, hsa-miR-607, hsa-miR-148b-5p, hsa-miR-136-5p,
hsa-miR-6799-3p, hsa-miR-663b, hsa-miR-4768-5p, hsa-miR-6845-5p, hsa-miR-1271-3p, hsa-miR-6785-5p, hsa-miR-3164, hsa-miR-5195-5p, hsa-miR-6501-3p, hsa-miR-4524a-3p, hsa-miR-500a-3p, hsa-miR-100-5p, hsa-miR-4271, hsa-miR-3620-3p, hsa-miR-548h-5p, hsa-miR-6734-5p, hsa-miR-6842-5p, hsa-miR-1278, hsa-miR-302d-3p, hsa-miR-1268b, hsa-miR-4428, hsa-miR-4314, hsa-miR-642a-3p, hsa-miR-2682-3p, hsa-miR-624-5p,
hsa-miR-5092, hsa-miR-33b-5p, hsa-miR-6722-3p, hsa-miR-1470, hsa-miR-130b-3p, hsa-miR-208b-3p, hsa-miR-4531, hsa-miR-4667-3p, hsa-miR-449b-5p, hsa-miR-8085, hsa-miR-548ak, hsa-miR-143-5p, hsa-miR-20a-3p, hsa-miR-5007-5p, hsa-miR-649, hsa-miR-146b-3p, hsa-miR-647, hsa-miR-1587, hsa-miR-526b-3p, hsa-miR-4420, hsa-miR-3180, hsa-miR-299-3p, hsa-miR-6891-3p, hsa-miR-5683, hsa-miR-4268,
hsa-miR-3691-3p, hsa-miR-562, hsa-miR-139-5p, hsa-miR-6805-3p, hsa-miR-382-5p, hsa-miR-2117, hsa-miR-147a, hsa-miR-155-3p, hsa-miR-3689e, hsa-miR-586, hsa-miR-6501-5p, hsa-miR-1225-3p, hsa-miR-3168, hsa-miR-2052, hsa-miR-6130, hsa-miR-511-3p, hsa-miR-1268a, hsa-miR-588, hsa-miR-525-5p, hsa-miR-95-5p, hsa-miR-181d-5p, hsa-miR-513a-3p, hsa-miR-6880-3p, hsa-miR-212-3p, hsa-miR-517-5p,
hsa-miR-8063, hsa-miR-3125, hsa-miR-6888-5p, hsa-miR-1206, hsa-miR-4675, hsa-miR-3689f, hsa-miR-181b-2-3p, hsa-miR-4726-3p, hsa-miR-6761-3p, hsa-miR-3919, hsa-miR-1252-5p, hsa-miR-181b-3p, hsa-miR-132-3p, hsa-miR-2277-3p, hsa-miR-4747-5p, hsa-miR-3161, hsa-miR-373-5p, hsa-miR-6510-3p, hsa-miR-200c-3p, hsa-miR-130a-5p, hsa-miR-6728-3p, hsa-miR-124-3p, hsa-miR-191-5p, hsa-miR-7113-3p, hsa-miR-6845-3p,
hsa-miR-195-3p, hsa-miR-518f-5p, hsa-miR-516a-3p, hsa-miR-3192-3p, hsa-miR-494-3p, hsa-miR-328-3p, hsa-miR-548w, hsa-miR-1229-5p, hsa-miR-128-3p, hsa-miR-3193, hsa-miR-6745, hsa-miR-602, hsa-miR-20b-5p, hsa-miR-499a-3p, hsa-miR-6867-3p, hsa-miR-16-5p, hsa-miR-4712-5p, hsa-miR-520d-5p, hsa-miR-4801, hsa-miR-610, hsa-miR-5187-5p, hsa-miR-6802-3p, hsa-miR-382-3p, hsa-miR-6804-5p, hsa-miR-7156-5p,
hsa-miR-3173-5p, hsa-miR-622, hsa-miR-4636, hsa-miR-4725-3p, hsa-miR-3178, hsa-miR-4700-3p, hsa-miR-7113-5p, hsa-miR-5691, hsa-miR-4776-5p, hsa-miR-489-3p, hsa-miR-491-5p, hsa-miR-7150, hsa-miR-6831-5p, hsa-miR-3660, hsa-miR-543, hsa-miR-548k, hsa-miR-214-5p, hsa-miR-4533, hsa-miR-338-3p, hsa-miR-125a-3p, hsa-miR-103a-3p, hsa-miR-5001-5p, hsa-miR-451b, hsa-miR-145-5p, hsa-miR-4633-3p,
hsa-miR-548as-5p, hsa-miR-4453, hsa-miR-137-3p, hsa-miR-1180-3p, hsa-miR-600, hsa-miR-4641
